# URB1-AS1

Organism: Homo sapiens
Source: Enrichr library lncHUB lncRNA Co-Expression
Set type: genes whose expression correlates most with the named gene across public RNA-seq samples
Resource: https://amp.pharm.mssm.edu/lnchub/

Genes (100):
ATRAID, CUEDC2, MDP1, WDR83, SMDT1, ZNF688, NDUFA2, MRPS26, FDX2, MRPL28, DGCR6L, PARK7, CHLSN, ZMAT5, ELOB, BOLA1, MRPL52, ARIH2OS, IFT43, MRPL40, TZMP1, PEX39, C11orf71, TCEA2, ROMO1,
MRPS11, GTF2H5, WDR83OS, CHCHD5, ZNF32, ZNHIT2, NDUFB11, NDUFS8, BCL7C, CUTA, OXLD1, ANKRD13C-DT, NDUFB2, ELAC1, COPRS, NDUFA11, COPS9, RNF25, YBEY, NDUFV3, FMC1, NDUFA7, CNBD2, GPR137, ANAPC11,
COX14, HINT2, MRPL54, NDUFAF8, NDUFA13, SURF1, CDPF1, SMIM11, NUBP2, JMJD8, TSR3, PRADC1, WBP1, SDHAF1, UBL5, TMEM223, NDUFB1, C1orf122, TMEM42, TRPT1, RNASEH2C, NDUFB10, LAMTOR4, MRPL53, BAD,
MBLAC1, NAA38, TMEM203, UQCC5, STUB1, C19orf73, VCF2, ELP6, ZFPL1, MICOS13, CCDC142, NDUFB7, SCAND1, DNAJC30, INO80B-WBP1, DPM3, USE1, POP5, TADA3, TMEM256, UQCR10, EMC9, NSMCE1, SMIM11B, SWI5
